Organism: Homo sapiens
Source: GeneSigDB
Tissue: Ovarian
Study organism: Human
Platform: Custom cDNA Array
Source paper: PMID 15525570, SuppTable11

Genes (192):
ABCB1, ABCB4, ABCG1, ABCG5, ABCG8, ACAT1, ACAT2, AKR1A1, AKR1C1, AKR1C3, AKR1C4, AKR1D1, AKR7A2, AKR7A3, AL139022.1, ALDH1A1, ALDH1A3, ALDH1B1, ALDH2, ALDH3A1, ALDH3A2, ALDH4A1, ALDH9A1, ANGPTL4, AR,
ARSA, ARSB, ARSD, ARSF, ARSL, BAG1, BCL2, CCN2, CDKN1C, CETP, COL11A2, COMT, CRHR1, CRHR2, CYP11A1, CYP11B2, CYP17A1, CYP24A1, CYP26B1, CYP27A1, CYP27B1, CYP39A1, CYP4F2, CYP7B1, CYP8B1,
DHCR7, DHH, EBP, EEF1A1, ESR1, ESR2, ESRRA, ESRRB, FDFT1, FDPS, FDXR, FNTA, GGPS1, GMEB1, GMEB2, GNRH1, HADHB, HHIP, HMGCR, HMGCS1, HMGCS2, HNF4A, HNF4G, HPGD, HSD11B1,
HSD17B1, HSD17B12, HSD17B2, HSD17B4, HSD17B6, HSD17B7, HSD3B1, HSD3B2, HSP90AA1, HSP90AB1, HSPA4, IDI1, IHH, IL1B, IL6, LBR, LCAT, LDHA, LDLR, LHCGR, LIPA, LOX, LSS, MBTPS1, MED1,
MMP1, MSMO1, MT2A, MTOR, MVD, NCOA1, NCOA2, NCOA4, NCOR2, NFATC1, NFKB1, NFKB2, NFKBIA, NFKBIB, NFKBIL1, NQO2, NR0B1, NR0B2, NR1D1, NR1H2, NR1H3, NR1H4, NR1I2, NR1I3, NR2C1,
NR2C2, NR2E1, NR2E3, NR2F1, NR2F6, NR3C1, NR3C2, NR4A1, NR4A2, NR4A3, NR5A1, NR5A2, NRBP1, NRIP1, NSDHL, OSBP, OSBP2, PGR, PGRMC1, PGRMC2, PLTP, PMVK, PPARD, PPARG, PPARGC1A,
PTCH1, PTCH2, PTGES3, PTGIS, PTGS2, RARA, RARB, RARG, RORA, RORB, RORC, RXRA, RXRG, SCP2, SELE, SHBG, SHH, SOAT1, SOCS1, SQLE, SREBF2, STAR, STARD3, STS, SULT1A2,
SULT2B1, THRA, THRB, TM7SF2, TNF, TNXB, TP53, TRIM13, TRPM1, TRPM2, TRPM5, TSC22D3, TSPO, UGT2B7, VDR, VLDLR, WHR1

Signature: Ovarian_Rae04_209genes
Supplemental Table 1. Data table of the full normalised signature datase
